Organism: Homo sapiens
Source: GenCC gene-disease validity submissions

Genes (1):
- CTBP1 (C-terminal binding protein 1): strong (autosomal dominant, Illumina) PMID:9524128 PMID:12101226; strong (autosomal dominant, Labcorp Genetics (formerly Invitae)) PMID:27094857 PMID:31041561; strong (autosomal dominant, G2P); strong (autosomal dominant, Broad Center for Mendelian Genomics) PMID:36341169; 1 more

Disease: hypotonia, ataxia, developmental delay, and tooth enamel defect syndrome
Identifier: MONDO:0060666
